Gene set: uncontrolled
Species: Homo sapiens
Database: Harmonizome dataset GeneRIF Biological Term Annotations
Set type: biological term
Association: gene-biological term associations from literature-supported statements describing functions of genes
Measurement: association by literature curation

Genes (56):
FOXO3, MAPK8, CDKN2A, SPRY1, GALR1, JUP, DKK3, RASSF1, IL15RA, IKBKE, S100A9, PPARG, TP63, NET1, TGFB1, IGF1, MYC, MAPK14, AMELX, KDM1A, SFN, LEP, SRC, IL10, TM4SF5,
HGF, INS, REL, PCSK9, IGHE, FLT3, LETMD1, NR3C1, PRKAA1, MAPK1, MAOA, IL4, CDK4, CFH, PTTG1, VEGFA, IL5, CDKN1B, HIF1A, OXT, ACVR1B, TNFRSF1A, STAT3, PDCD5, IL25,
TNF, IFI16, AHSG, RASSF5, IL17A, TP53
